Organism: Mus musculus
Source: Gene Ontology annotations
Aspect: biological process
Evidence codes: ISO sequence orthology; ISS sequence or structural similarity

Genes annotated directly (4):
- Pik3c3 (phosphatidylinositol 3-kinase catalytic subunit type 3): acts upstream of or within, ISO PMID:25327288
- Rab3gap1 (RAB3 GTPase activating protein subunit 1): involved in, ISS
- Svip (small VCP/p97-interacting protein): involved in, ISO
- Rab3gap2 (RAB3 GTPase activating protein subunit 2): involved in, ISS

GO term: positive regulation of protein lipidation
Any process that activates or increases the frequency, rate or extent of protein lipidation.
Identifier: GO:1903061
Synonyms: positive regulation of lipid:protein modification; positive regulation of protein amino acid lipidation; up regulation of lipid:protein modification; up regulation of protein amino acid lipidation; up regulation of protein lipidation; up-regulation of lipid:protein modification
Parent terms: is a positive regulation of protein modification process; is a positive regulation of lipoprotein metabolic process; is a regulation of protein lipidation
Regulates: positively regulates protein lipidation
